Relations of Homo sapiens TMEM163 in curated interaction databases, through Pathway Commons

TMEM163 interacts with DDX39A (BioGRID) [PMID 32393512].